Organism: Homo sapiens
Source: Harmonizome dataset Pathway Commons Protein-Protein Interactions
Set type: interacting protein
Association: protein-protein associations from low-throughput or high-throughput protein-protein interaction data
Measurement: association by data aggregation

Genes (6):
- HCRTR1 (hypocretin receptor 1)
- HCRTR2 (hypocretin receptor 2)
- HLA-DQA1 (major histocompatibility complex, class II, DQ alpha 1)
- HLA-DQB1 (major histocompatibility complex, class II, DQ beta 1)
- NPFFR2 (neuropeptide FF receptor 2)
- NRF1 (nuclear respiratory factor 1)

Gene list: HCRT
hypocretin (orexin) neuropeptide precursor. This gene encodes a hypothalamic neuropeptide precursor protein that gives rise to two mature neuropeptides, orexin A and orexin B, by proteolytic processing. Orexin A and orexin B, which bind to orphan G-protein coupled receptors HCRTR1 and HCRTR2, function in the regulation of sleep and arousal. This neuropeptide arrangement may also play a role in feeding behavior, metabolism, and homeostasis. [provided by RefSeq, Jan 2010] (NCBI Entrez Gene Database, 3060)
Link: http://www.ncbi.nlm.nih.gov/gene/3060
